# larval lymph gland hemocyte differentiation

Organism: Drosophila melanogaster
Source: Gene Ontology annotations
Aspect: biological process
Evidence codes: IMP mutant phenotype; TAS traceable author statement

The process in which a relatively unspecialized cell derived from the larval lymph gland acquires the specialized features of a mature hemocyte. The lymph gland consists of three to six bilaterally paired lobes that are attached to the cardioblasts during larval stages, and it degenerates during pupal stages. Hemocytes are blood cells associated with a hemocoel (the cavity containing most of the major organs of the arthropod body) which are involved in defense and clotting of hemolymph, but not involved in transport of oxygen. An example of this process is found in Drosophila melanogaster.

Genes annotated directly (2):
- dpp (decapentaplegic): involved in, IMP PMID:18815369
- lz (lozenge): involved in, TAS PMID:14602069

Further genes annotated to more specific terms (18):
asrij, Drp1, htl, Marf, mTor, N, pnt, pyr, Raf, Ras85D, rl, Stat92E, sty, ths, upd2, upd3, ush, wg

Identifier: GO:0035168
Synonyms: larval lymph gland arthropod blood cell differentiation
Parent terms: is a hemocyte differentiation; part of larval lymph gland hemopoiesis
Child terms with annotated genes: lymph gland plasmatocyte differentiation (7); lymph gland crystal cell differentiation (11); lamellocyte differentiation (8)
